GO term: histidyl-tRNA aminoacylation
Species: Rattus norvegicus
Database: Gene Ontology annotations
Description: The process of coupling histidine to histidyl-tRNA, catalyzed by histidyl-tRNA synthetase. The histidyl-tRNA synthetase is a class-II synthetase. The activated amino acid is transferred to the 3''-OH group of a histidine-accetping tRNA.
Identifier: GO:0006427
Parent terms: is a tRNA aminoacylation for protein translation
Aspect: biological process
Evidence codes: IBA biological aspect of ancestor; IEA electronic annotation; ISO sequence orthology

Genes annotated directly (4):
- ENSRNOG00000064147: involved in, IBA
- Hars1 (histidyl-tRNA synthetase 1): involved in, IEA; IBA; ISO
- Hars2 (histidyl-tRNA synthetase 2, mitochondrial): involved in, IEA; IBA
- Zmat2 (zinc finger, matrin type 2): involved in, IEA
